# SFL1 (Sfl1p)

Organism: Saccharomyces cerevisiae
Source: TFLink, small- and large-scale evidence

Targets (470):
AAC3, AAP1, AAT1, ABF2, ACS1, ADE13, ADE17, ADE2, ADE3, ADE4, ADE5, ADF1, ADH2, ADH4, ADH5, ADI1, ADY2, AEP3, AFR1, AGA1, AGA2, AGP3, AHA1, AHC2, AIM41,
ALD2, ALD5, ALE1, APT2, AQY1, AQY2, ARE2, ARG1, ARG4, ARG5, ARG7, ARO1, ARO4, ARO8, ASG7, ASN1, ATF2, ATG1, ATG14, ATG19, ATG23, ATG31, ATG32, ATG38, ATG5,
ATG7, ATG8, ATG9, ATO2, ATO3, ATP8, AUA1, AUS1, AVO2, AZR1, BAG7, BAP3, BAR1, BAT1, BIO2, BIO5, BNA3, BOP3, BRE5, BRF1, BRP1, BSC1, BTN2, BUD20, BUD9,
CAR2, CCW12, CCW14, CDA1, CDA2, CHS7, CIC1, CIS3, CLB3, CLB6, CLN2, COG4, COQ9, COX10, CPA2, CPR6, CPR8, CSE2, CSF1, CST26, CTP1, CTS1, CUP1-1, CUP1-2, CUR1,
CWP1, CWP2, CYC7, DAL80, DAN1, DAN4, DDR2, DDR48, DEP1, DIA1, DIB1, DIG1, DOS2, DRS2, DSE1, DSE2, DSE4, DSF1, DSK2, DST1, DTR1, ECL1, ECM1, ECM23, ECM29,
ECM3, ECM34, ECM4, EDC1, EDC2, EFT1, EGT2, ENT4, ERD1, ERO1, ETT1, EXG1, FDC1, FDH1, FES1, FET3, FHN1, FIG1, FIT2, FIT3, FLO1, FLO10, FLO11, FLO5, FLO9,
FMP42, FMP45, FMP48, FRD1, FRE3, FRE4, FRE7, FRK1, FRM2, FSH2, FTR1, FUS1, FUS3, FYV6, FZF1, GAS2, GCV2, GDB1, GEP3, GEX1, GGC1, GIT1, GLN4, GLT1, GND1,
GND2, GPI12, GPT2, GRE2, GTO3, HAL1, HCH1, HEM1, HEM13, HES1, HIM1, HIS4, HIS5, HMG2, HMLALPHA2, HMRA2, HMX1, HOM2, HOP2, HOR7, HPA2, HPF1, HSP104, HSP12, HSP26,
HSP30, HSP31, HSP32, HSP33, HSP42, HSP82, HST4, HUA1, HUG1, HUR1, HVG1, HXT10, HXT13, HXT17, ICL1, ICS2, ICT1, IES5, IGO1, ILS1, ILV3, IMD1, IMD3, INO1, IRC18,
IRC23, IRC7, IZH4, JEN1, JIP3, KCC4, KES1, KSS1, KTR2, LDS2, LEU2, LEU9, LIN1, LSO1, LST8, LYS1, LYS2, MAL12, MAL32, MAM1, MATALPHA2, MCD4, MDG1, MDY2, MEK1,
MEP2, MET17, MET5, MFA1, MFA2, MGA1, MKC7, MLS1, MND1, MOG1, MOT3, MRN1, MRP8, MSH4, MSN4, MTD1, MUM2, MUM3, NAM8, NAR1, NAT4, NCB2, NCE103, NDE2, NNF2,
NPR1, NRG1, NRM1, NSE3, NTE1, OPI10, OPT1, OPT2, OPY1, ORC6, ORT1, OSW1, OSW2, OXA1, PAN2, PAU12, PAU3, PCL1, PCL2, PDR11, PDR12, PDR16, PEP12, PET111, PET309,
PEX18, PHD1, PHM7, PHO5, PHO89, PIC2, PIR3, PIR5, PKC1, PMU1, PNS1, POG1, POT1, PRM1, PRM10, PRM2, PRM3, PRM5, PRM7, PRP46, PRY1, PRY2, PRY3, PSA1, PSK1,
PTI1, PTK1, PTR2, PUN1, PUT4, PYC2, QDR2, RAX1, RBK1, RCF2, RCK1, RCN1, RCR1, RGD1, RGS2, RHO4, RHO5, RIM4, RME1, RNR1, RNR3, RPA14, RPA190, RPN2, RSF1,
RTA1, RTS2, SAP4, SCW10, SCW11, SCW4, SDT1, SED4, SEN15, SEO1, SER1, SER2, SER3, SER33, SET4, SFB2, SFG1, SFL1, SHM2, SIL1, SIM1, SIP18, SIP4, SIS1, SIT1,
SKM1, SKT5, SLS1, SLZ1, SMI1, SMT3, SNO1, SNO4, SNQ2, SNZ1, SOK2, SOL4, SOM1, SOR2, SPE2, SPI1, SPO75, SPR28, SPS2, SPS22, SRL3, SRL4, SRT1, SRX1, SRY1,
SSA4, SSE2, SSP1, STE13, SUC2, SUE1, SUL1, SUL2, SUT2, SVS1, SWC5, SXM1, SYG1, TAF14, TAH11, TAT2, TCD1, TEC1, THI12, THI13, THI5, THI73, TIP1, TIP20, TIR1,
TIR2, TIR4, TIS11, TLD1, TMA10, TOS6, TPK1, TPM1, TPN1, TRP3, TRP4, TRP5, TY5A, TY5B, TYE7, UFD4, UGA3, UGA4, UNG1, UPS2, URA3, UTR2, VEL1, VPS3, VPS38,
VTC1, VTC4, WHI2, WHI3, WTM1, YAR1, YBT1, YCH1, YCT1, YDJ1, YEH1, YET2, YHI9, YHK8, YIA6, YOX1, YPC1, YPS1, YPS5, ZPR1
